# Ectromelia virus ERPV superoxide dismutase-like protein

Organism: Homo sapiens
Source: Enrichr library Virus-Host PPI P-HIPSTer 2020
Set type: human proteins that interact, or are predicted to interact, with a virus or viral protein
Resource: http://phipster.org/

Genes (35):
- APP (amyloid beta precursor protein)
- B2M (beta-2-microglobulin)
- BAG3 (BAG cochaperone 3)
- CCS (copper chaperone for superoxide dismutase)
- CDK2 (cyclin dependent kinase 2)
- CUL1 (cullin 1)
- CUL3 (cullin 3)
- EGFR (epidermal growth factor receptor)
- ELAVL1 (ELAV like RNA binding protein 1)
- EP300 (EP300 lysine acetyltransferase)
- ESR1 (estrogen receptor 1)
- FN1 (fibronectin 1)
- GRB2 (growth factor receptor bound protein 2)
- GSK3B (glycogen synthase kinase 3 beta)
- ITGA4 (integrin subunit alpha 4)
- KIR3DS1 (killer cell immunoglobulin like receptor, three Ig domains and short cytoplasmic tail 1)
- LILRB1 (leukocyte immunoglobulin like receptor B1)
- LILRB2 (leukocyte immunoglobulin like receptor B2)
- PFAS (phosphoribosylformylglycinamidine synthase)
- PSMD4 (proteasome 26S subunit ubiquitin receptor, non-ATPase 4)
- SFN (stratifin)
- SOD1 (superoxide dismutase 1)
- SOD3 (superoxide dismutase 3)
- SRC (SRC proto-oncogene, non-receptor tyrosine kinase)
- STAT1 (signal transducer and activator of transcription 1)
- STAT3 (signal transducer and activator of transcription 3)
- TP53 (tumor protein p53)
- TRIB3 (tribbles pseudokinase 3)
- VCAM1 (vascular cell adhesion molecule 1)
- YWHAB (tyrosine 3-monooxygenase/tryptophan 5-monooxygenase activation protein beta)
- YWHAE (tyrosine 3-monooxygenase/tryptophan 5-monooxygenase activation protein epsilon)
- YWHAG (tyrosine 3-monooxygenase/tryptophan 5-monooxygenase activation protein gamma)
- YWHAH (tyrosine 3-monooxygenase/tryptophan 5-monooxygenase activation protein eta)
- YWHAQ (tyrosine 3-monooxygenase/tryptophan 5-monooxygenase activation protein theta)
- YWHAZ (tyrosine 3-monooxygenase/tryptophan 5-monooxygenase activation protein zeta)
